positive regulation of striated muscle contraction (GO:0045989)
Caenorhabditis elegans, WormEnrichr library Coexpression Predicted GO Biological Process 2018

Set type: genes predicted for the term from their co-expression with genes already linked to it

Genes (196):
abt-2, abt-4, abts-3, AC3.5, ace-2, acy-3, adt-2, alp-1, anc-1, asb-2, atgp-1, B0303.11, bar-1, bcat-1, bli-3, C04E12.4, C14H10.3, C18B2.5, C38H2.2, camt-1, catp-1, catp-5, catp-7, cca-1, ccch-1,
cccp-1, ceh-18, cpna-1, cpz-2, csq-1, ctsa-2, ctsa-3.1, daf-12, deb-1, dhcr-24, dig-1, dlk-1, dpyd-1, dre-1, dyc-1, dys-1, eat-17, eff-1, egl-10, egl-15, egl-19, egl-8, emb-9, eps-8, exc-5,
F21D12.3, F35H10.10, F43B10.1, F54D1.6, fbl-1, fozi-1, frm-1, frm-3, fshr-1, fut-8, gap-1, gas-1, gbb-1, gcp-2.1, gcy-12, gcy-28, gon-1, gon-2, got-1.2, gtl-1, haf-4, haf-9, hda-4, hif-1, him-4,
inx-16, itr-1, jph-1, K02F3.2, kcc-1, kcc-2, kgb-1, kin-1, kin-2, kin-29, kin-36, klf-1, lat-2, let-756, let-805, lev-11, lfe-2, lin-14, lin-18, lin-2, lrp-1, madf-9, mans-2, mbl-1, mca-2,
mca-3, mef-2, mgl-2, mlc-1, mlc-2, mlk-1, mlt-7, mrp-1, mrp-2, mup-2, myo-1, myo-3, ncr-1, nep-2, nhl-1, nhr-85, nhx-2, nhx-8, nkb-1, nkb-3, nlg-1, par-1, pat-12, pat-2, pcp-1,
pcp-2, pcp-3, pde-4, pde-6, pept-1, pgp-10, pgp-12, pgp-14, pgp-3, plc-1, prdh-1, pxl-1, R07E3.1, rbc-1, rig-6, rpm-1, saeg-1, sem-4, slo-1, slo-2, sma-10, sma-5, sma-9, smp-2, snf-3,
soc-2, strt-10, svh-2, T16G12.1, tat-2, tax-6, tmc-1, tni-4, tom-1, tpa-1, trak-1, twk-8, unc-103, unc-104, unc-105, unc-13, unc-15, unc-22, unc-36, unc-43, unc-44, unc-49, unc-52, unc-53, unc-54,
unc-64, unc-68, unc-73, unc-80, unc-82, unc-83, unc-89, unc-9, vab-10, vab-19, vha-16, vha-20, vha-5, vha-6, vhp-1, Y16B4A.2, Y32F6A.4, Y32F6B.1, Y47G6A.5, Y70G10A.3, ZC190.4
